tfb1m
Homo sapiens, Harmonizome dataset GeneRIF Biological Term Annotations

transcription factor B1, mitochondrial. The protein encoded by this gene is a dimethyltransferase that methylates the conserved stem loop of mitochondrial 12S rRNA. The encoded protein also is part of the basal mitochondrial transcription complex and is necessary for mitochondrial gene expression. The methylation and transcriptional activities of this protein are independent of one another. Variations in this gene may influence the severity of aminoglycoside-induced deafness (AID).[provided by RefSeq, Aug 2010] (NCBI Entrez Gene Database, 51106)

Set type: biological term
Association: gene-biological term associations from literature-supported statements describing functions of genes
Measurement: association by literature curation

Genes (3):
- TFAM (transcription factor A, mitochondrial)
- TFB1M (transcription factor B1, mitochondrial)
- TFB2M (transcription factor B2, mitochondrial)
